GO term: pulmonary artery morphogenesis
Species: Mus musculus
Database: Gene Ontology annotations
Description: The process in which the anatomical structures of the pulmonary artery are generated and organized. The pulmonary artery is the artery that carries blood from the heart to the lungs.
Identifier: GO:0061156
Parent terms: is a artery morphogenesis
Aspect: biological process
Evidence codes: IEA electronic annotation; IMP mutant phenotype; ISO sequence orthology; ISS sequence or structural similarity

Genes annotated directly (6):
- Cited2 (Cbp/p300-interacting transactivator, with Glu/Asp-rich carboxy-terminal domain, 2): acts upstream of or within, IMP PMID:12149478
- Hey2 (hairy/enhancer-of-split related with YRPW motif 2): involved in, IMP PMID:12372254
- Jag1 (jagged 1): involved in, ISS; IEA; ISO
- Lrp2 (low density lipoprotein receptor-related protein 2): involved in, IMP PMID:26822476
- Sec24b (SEC24 homolog B, COPII coat complex component): acts upstream of or within, IMP PMID:20215345
- Stra6 (stimulated by retinoic acid gene 6): involved in, ISO
